# Ataxia, Motor

Organism: Homo sapiens
Source: DisGeNET, all sources
Class: Finding

Score 0.3 or more (16):
- ABCB7 (ATP binding cassette subfamily B member 7)
- ARCN1 (archain 1 coat protein complex I subunit delta)
- ATP7A (ATPase copper transporting alpha)
- CACNA1A (calcium voltage-gated channel subunit alpha1 A)
- CACNB4 (calcium voltage-gated channel auxiliary subunit beta 4)
- CP (ceruloplasmin)
- EGR3 (early growth response 3)
- GABRA1 (gamma-aminobutyric acid type A receptor subunit alpha1)
- GABRA4 (gamma-aminobutyric acid type A receptor subunit alpha4)
- NPC1 (NPC intracellular cholesterol transporter 1)
- SCN8A (sodium voltage-gated channel alpha subunit 8)
- SLC2A1 (solute carrier family 2 member 1)
- SOX2 (SRY-box transcription factor 2)
- CACNA2D2 (calcium voltage-gated channel auxiliary subunit alpha2delta 2)
- UROC1 (urocanate hydratase 1)
- HCN1 (hyperpolarization activated cyclic nucleotide gated potassium channel 1)

UMLS: C0278161
